3a,7a,12a,19-Tetrahydroxy-5b-cholanoic acid
Homo sapiens, Harmonizome dataset HMDB Metabolites of Enzymes

Link: http://www.hmdb.ca/metabolites/HMDB00340
Set type: metabolite
Association: protein-metabolite associations by manual literature curation
Measurement: association by literature curation

Genes (9):
- SLC10A1 (solute carrier family 10 member 1)
- SLCO1A2 (solute carrier organic anion transporter family member 1A2)
- SLCO4A1 (solute carrier organic anion transporter family member 4A1)
- SLCO1B1 (solute carrier organic anion transporter family member 1B1)
- SLCO1B3 (solute carrier organic anion transporter family member 1B3)
- ABCB11 (ATP binding cassette subfamily B member 11)
- ABCC3 (ATP binding cassette subfamily C member 3)
- SLC10A2 (solute carrier family 10 member 2)
- FABP6 (fatty acid binding protein 6)
